# MHC class I deficiency

Organism: Rattus norvegicus
Source: Rat Genome Database disease ontology annotations
Evidence codes: ISO sequence orthology

A severe combined immunodeficiency that is characterized by recurrent bacterial, viral, and fungal infections, especially of the lung, and sterile necrotizing granulomas of the skin, develops_from deficiency or decreased surface expression of MHC Class I, has material basis in autosomal recessive inheritance of mutation affecting MHC Class I production or expression and frequently involves TAP1 and TAP2 subunits, and is typically asymptomatic in infancy.

Genes annotated directly (3):
- Tapbp (TAP binding protein): ISO from ClinVar PMID:12149238; ISO from ClinVar PMID:16199547
- Tap1 (transporter 1, ATP binding cassette subfamily B member): ISO from CTD; ISO from ClinVar PMID:10074494
- Tap2 (transporter 2, ATP binding cassette subfamily B member): ISO from ClinVar PMID:11529920

Identifier: DOID:0060009
Synonyms: Bare Lymphocyte Syndrome, Type 1; Bare Lymphocyte Syndrome, Type I; BLSI; BLS, Type I; HLA class I deficiency
Parent terms: is a severe combined immunodeficiency
Child terms with annotated genes: MHC CLASS I DEFICIENCY 2 (1); MHC CLASS I DEFICIENCY 3 (1); MHC CLASS I DEFICIENCY 1 (3)
